Organism: Homo sapiens
Source: DISEASES (Jensen lab), knowledge channel; confidence from 1 to 5

Genes annotated directly (2):
- RSPO2 (R-spondin 2): confidence 5, MedlinePlus
- WNT3 (Wnt family member 3): confidence 5, MedlinePlus

Term: tetraamelia syndrome
A syndrome characterized by rudimentary or absent appendages and anomalies involving the cranium and face, urogenital system, anorectum, heart, lungs, skeleton, and/or central nervous system.
Identifier: DOID:0112191
Synonyms: TETAMS; tetra-amelia; Tetraamelia Multiple Malformations; tetraamelia-multiple malformations syndrome; tetra-amelia syndrome; Zimmer phocomelia
Parent terms: is a syndrome; is a Ectromelia; is a Multiple Abnormalities
